ATP-dependent DNA damage sensor activity
Nakaseomyces glabratus CBS 138, Gene Ontology annotations

A molecule that recognises toxic DNA structures, and initiates a signaling response, driven by ATP hydrolysis.

Identifier: GO:0140664
Synonyms: ATP-dependent DNA damage sensing activity
Parent terms: is a ATP-dependent activity, acting on DNA; is a DNA damage sensor activity
Aspect: molecular function
Evidence codes: IEA electronic annotation

Genes annotated directly: enables, IEA (10):
CAGL0I03586g, CAGL0E00473g, CAGL0J05500g, MSH2, CAGL0F07733g, CAGL0M01980g, CAGL0F02167g, CAGL0A03498g, CAGL0G08129g, CAGL0L13002g
